Voltage-gated potassium channel Kv2.1 (KCNB1)
Therapeutic Target Database, literature-reported target

Gene: KCNB1
Synonyms: Voltage-gated potassium channel subunit Kv2.1; Rectifier potassium channel Kv2.1; Potassium voltage-gated channel subfamily B member 1; Potassium channel Kv2.1; H-DRK1; DRK1
Class: Voltage-gated ion channel
Function: Contributes to the regulation of the action potential (AP) repolarization, duration and frequency of repetitive AP firing in neurons, muscle cells and endocrine cells and plays a role in homeostatic attenuation of electrical excitability throughout the brain. Plays also a role in the regulation of exocytosis independently of its electrical function. Forms tetrameric potassium-selective channels through which potassium ions pass in accordance with their electrochemical gradient. The channel alternates between opened and closed conformations in response to the voltage difference across the membrane. Homotetrameric channels mediate a delayed-rectifier voltage-dependent outward potassium current that display rapid activation and slow inactivation in response to membrane depolarization. Can form functional homotetrameric and heterotetrameric channels that contain variable proportions of KCNB2; channel properties depend on the type of alpha subunits that are part of the channel. Can also form functional heterotetrameric channels with other alpha subunits that are non-conducting when expressed alone, such as KCNF1, KCNG1, KCNG3, KCNG4, KCNH1, KCNH2, KCNS1, KCNS2, KCNS3 and KCNV1, creating a functionally diverse range of channel complexes. Heterotetrameric channel activity formed with KCNS3 show increased current amplitude with the threshold for action potential activation shifted towards more negative values in hypoxic-treated pulmonary artery smooth muscle cells. Channel properties are also modulated by cytoplasmic ancillary beta subunits such as AMIGO1, KCNE1, KCNE2 and KCNE3, slowing activation and inactivation rate of the delayed rectifier potassium channels. In vivo, membranes probably contain a mixture of heteromeric potassium channel complexes, making it difficult to assign currents observed in intact tissues to any particular potassium channel family member. Major contributor to the slowly inactivating delayed-rectifier voltage-gated potassium current in neurons of the central nervous system, sympathetic ganglion neurons, neuroendocrine cells, pancreatic beta cells, cardiomyocytes and smooth muscle cells. Mediates the major part of the somatodendritic delayed-rectifier potassium current in hippocampal and cortical pyramidal neurons and sympathetic superior cervical ganglion (CGC) neurons that acts to slow down periods of firing, especially during high frequency stimulation. Plays a role in the induction of long-term potentiation (LTP) of neuron excitability in the CA3 layer of the hippocampus. Contributes to the regulation of glucose-induced action potential amplitude and duration in pancreatic beta cells, hence limiting calcium influx and insulin secretion. Plays a role in the regulation of resting membrane potential and contraction in hypoxia-treated pulmonary artery smooth muscle cells. May contribute to the regulation of the duration of both the action potential of cardiomyocytes and the heart ventricular repolarization QT interval. Contributes to the pronounced pro-apoptotic potassium current surge during neuronal apoptotic cell death in response to oxidative injury. May confer neuroprotection in response to hypoxia/ischemic insults by suppressing pyramidal neurons hyperexcitability in hippocampal and cortical regions. Promotes trafficking of KCNG3, KCNH1 and KCNH2 to the cell surface membrane, presumably by forming heterotetrameric channels with these subunits. Plays a role in the calcium-dependent recruitment and release of fusion-competent vesicles from the soma of neurons, neuroendocrine and glucose-induced pancreatic beta cells by binding key components of the fusion machinery in a pore-independent manner. Voltage-gated potassium channel that mediates transmembrane potassium transport in excitable membranes, primarily in the brain, but also in the pancreas and cardiovascular system.

Drugs by highest clinical status
Investigative: 3-bicyclo[2.2.1]hept-2-yl-benzene-1,2-diol (blocker (channel blocker)); DABCO-C16 (blocker (channel blocker)); RY796 (inhibitor (gating inhibitor)); [14C]TEA (blocker (channel blocker))
